Organism: Caenorhabditis elegans
Source: WormCat

Genes (51):
mrp-1, abcf-2, abt-2, pgp-1, abt-5, haf-2, pgp-5, mrp-2, abtm-1, mrp-6, haf-8, haf-9, mrp-3, abcf-3, haf-1, mrp-8, pgp-8, pgp-6, abcx-1, wht-7, pgp-2, pgp-14, hmt-1, pgp-9, abt-1,
pgp-11, abt-6, wht-4, mrp-7, pgp-10, pgp-4, abt-4, haf-7, mrp-4, abcf-1, wht-3, haf-3, abch-1, wht-6, abce-1, cft-1, haf-6, pgp-3, wht-1, pgp-13, wht-5, pgp-12, wht-8, pgp-7, haf-4,
wht-2

Category: Transmembrane transport: ABC
